Organism: Homo sapiens
Source: Enrichr library PFOCR Pathways 2023
Set type: genes read from a pathway figure of a published paper
Resource: https://pfocr.wikipathways.org/

Genes (17):
ALG1, ALG10, ALG10B, ALG11, ALG12, ALG13, ALG14, ALG2, ALG3, ALG5, ALG6, ALG8, ALG9, DPAGT1, DPM1, DPM2, DPM3

Gene list: PMC3845098 F1
Study: PMC3845098
